Disease: exostoses, multiple, type 1
Species: Homo sapiens
Database: GenCC gene-disease validity submissions
Identifier: MONDO:0007585

Genes (1):
- EXT1 (exostosin glycosyltransferase 1): definitive (autosomal dominant, ClinGen) PMID:7550340 PMID:8981950; strong (autosomal dominant, Labcorp Genetics (formerly Invitae)) PMID:9272707 PMID:10679937; definitive (autosomal dominant, G2P) PMID:7550340 PMID:8981950; strong (autosomal dominant, PanelApp Australia) PMID:7550340 PMID:8981950
